# amiselimod

Organism: Homo sapiens
Source: Probes & Drugs

Targets (5):
- S1PR5 (sphingosine-1-phosphate receptor 5): modulator; drug target
- S1PR4 (sphingosine-1-phosphate receptor 4): modulator; drug target
- S1PR2 (sphingosine-1-phosphate receptor 2): modulator; drug target
- S1PR1 (sphingosine-1-phosphate receptor 1): biochemical pActivity 10.1
- S1PR3 (sphingosine-1-phosphate receptor 3): modulator; drug target
